Structure: ABarapp
Species: Caenorhabditis elegans
Database: Alliance of Genome Resources curated wild-type expression
Description: embryonic cell
Identifier: WBbt:0006192
Parent terms: is a embryonic cell

Genes expressed here (3):
- ceh-13 (Homeobox protein ceh-13): (Nematoda Life Stage, immunohistochemistry) PMID:9334268; (Nematoda Life Stage, immunohistochemistry) PMID:10068646
- egl-18 (Putative transcription factor egl-18): (Nematoda Life Stage, in situ reporter) PMID:11532911
- elt-6 (Transcription factor elt-6): (Nematoda Life Stage, in situ reporter) PMID:11532911
